# muscle contraction

Organism: Homo sapiens
Source: Gene Ontology annotations
Aspect: biological process
Evidence codes: IBA biological aspect of ancestor; IDA direct assay; IEA electronic annotation; IMP mutant phenotype; ISS sequence or structural similarity; NAS non-traceable author statement; TAS traceable author statement

A process in which force is generated within muscle tissue, resulting in a change in muscle geometry. Force generation involves a chemo-mechanical energy conversion step that is carried out by the actin/myosin complex activity, which generates force through ATP hydrolysis.

Genes annotated directly (61):
- CKMT2 (creatine kinase, mitochondrial 2): involved in, TAS PMID:2324105
- HCN4 (hyperpolarization activated cyclic nucleotide gated potassium channel 4): involved in, TAS PMID:10228147
- TRDN (triadin): involved in, TAS PMID:7588753
- MYL6 (myosin light chain 6): involved in, TAS PMID:2304459; IEA
- EMD (emerin): involved in, TAS PMID:7894480
- KCND2 (potassium voltage-gated channel subfamily D member 2): involved in, IDA PMID:11287421
- UTRN (utrophin): involved in, TAS PMID:9288751; IEA
- LTB4R (leukotriene B4 receptor): involved in, TAS PMID:8702478
- MYH4 (myosin heavy chain 4): involved in, IDA PMID:8145163; IBA
- KCND3 (potassium voltage-gated channel subfamily D member 3): involved in, NAS PMID:21349352
- MYOF (myoferlin): involved in, TAS PMID:10607832
- TACR2 (tachykinin receptor 2): involved in, TAS PMID:2173708
- MYL3 (myosin light chain 3): involved in, IEA; ISS PMID:16675844
- GAMT (guanidinoacetate N-methyltransferase): involved in, TAS PMID:8547310
- SLC8A1 (solute carrier family 8 member A1): involved in, TAS PMID:1374913
- SNTA1 (syntrophin alpha 1): involved in, TAS PMID:8576247
- MYH6 (myosin heavy chain 6): involved in, IDA PMID:15621050
- MYL4 (myosin light chain 4): involved in, IMP PMID:9738905; IEA
- CLCN1 (chloride voltage-gated channel 1): involved in, IMP PMID:22521272; IMP PMID:26007199
- ASPH (aspartate beta-hydroxylase): involved in, TAS PMID:10974562
- MYL6B (myosin light chain 6B): involved in, TAS PMID:2304459; IEA
- HRC (histidine rich calcium binding protein): involved in, TAS PMID:2037293
- UTS2 (urotensin 2): involved in, TAS PMID:10499587
- TMOD4 (tropomodulin 4): involved in, TAS PMID:10662549; IBA
- MYH7 (myosin heavy chain 7): involved in, IDA PMID:15621050; TAS PMID:15856146
- CRYAB (crystallin alpha B): involved in, TAS PMID:9731540
- SNTB1 (syntrophin beta 1): involved in, TAS PMID:8183929
- CHRND (cholinergic receptor nicotinic delta subunit): involved in, TAS PMID:8872460; IEA
- CHRNE (cholinergic receptor nicotinic epsilon subunit): involved in, TAS PMID:8872460; IEA
- MYOM2 (myomesin 2): involved in, TAS PMID:7505783
- TTN (titin): involved in, NAS PMID:10481174; TAS PMID:11911777; IEA
- GALR2 (galanin receptor 2): involved in, TAS PMID:9480833
- RYR1 (ryanodine receptor 1): involved in, TAS PMID:9030597; ISS
- OXTR (oxytocin receptor): involved in, TAS PMID:1313946
- MYL11 (myosin light chain 11): involved in, IMP PMID:32707087
- KCNIP1 (potassium voltage-gated channel interacting protein 1): involved in, NAS PMID:21349352
- GNAO1 (G protein subunit alpha o1): involved in, TAS PMID:9050846
- CACNA1H (calcium voltage-gated channel subunit alpha1 H): involved in, TAS PMID:9670923
- SGCA (sarcoglycan alpha): involved in, TAS PMID:8069911
- MYOT (myotilin): involved in, TAS PMID:10958653
- P2RX6 (purinergic receptor P2X 6): involved in, TAS PMID:9242461
- ACTA1 (actin alpha 1, skeletal muscle): involved in, TAS PMID:10508519
- KCNIP2 (potassium voltage-gated channel interacting protein 2): involved in, IDA PMID:11287421; NAS PMID:11287421
- SLC6A8 (solute carrier family 6 member 8): involved in, TAS PMID:8661155
- SLMAP (sarcolemma associated protein): involved in, TAS PMID:9405447
- MYH13 (myosin heavy chain 13): involved in, TAS PMID:10388558; IBA
- KCNJ12 (potassium inwardly rectifying channel subfamily J member 12): involved in, TAS PMID:7859381
- MYL1 (myosin light chain 1): involved in, IDA PMID:8145163; IEA
- CACNA1S (calcium voltage-gated channel subunit alpha1 S): involved in, IMP PMID:17418573; IMP PMID:28012042; IEA
- MYH2 (myosin heavy chain 2): involved in, TAS PMID:10388558; IDA PMID:8145163; IBA
- DES (desmin): involved in, TAS PMID:9697706
- GLRA1 (glycine receptor alpha 1): involved in, IMP PMID:11973623
- CHRNB1 (cholinergic receptor nicotinic beta 1 subunit): involved in, IMP PMID:8651643
- CHRNG (cholinergic receptor nicotinic gamma subunit): involved in, TAS PMID:8040310; IEA
- GJC1 (gap junction protein gamma 1): involved in, TAS PMID:7966354
- SSPN (sarcospan): involved in, TAS PMID:9395445
- ANKRD2 (ankyrin repeat domain 2): involved in, NAS PMID:10873377
- SCN4A (sodium voltage-gated channel alpha subunit 4): involved in, TAS PMID:1338909
- PABPN1 (poly(A) binding protein nuclear 1): involved in, TAS PMID:9462747
- MYH8 (myosin heavy chain 8): involved in, NAS PMID:2715179; IBA
- MYH1 (myosin heavy chain 1): involved in, IBA; IEA

Genes annotated directly: involved in, IEA (6):
- ACTA2 (actin alpha 2, smooth muscle)
- CACNA1C (calcium voltage-gated channel subunit alpha1 C)
- CACNA1D (calcium voltage-gated channel subunit alpha1 D)
- CALD1 (caldesmon 1)
- DMD (dystrophin)
- HSBP1 (heat shock factor binding protein 1)

Genes annotated directly: involved in, IBA (10):
- TPM2 (tropomyosin 2)
- TPM3 (tropomyosin 3)
- LMOD3 (leiomodin 3)
- TPM4 (tropomyosin 4)
- MYH3 (myosin heavy chain 3)
- LMOD2 (leiomodin 2)
- TMOD3 (tropomodulin 3)
- TMOD2 (tropomodulin 2)
- LMOD1 (leiomodin 1)
- TMOD1 (tropomodulin 1)

Complexes and other annotated entities (2):
- Kv4.2-KChIP2 channel complex: involved in, IDA PMID:11287421
- Kv4.3-KChIP1 channel complex: involved in, NAS PMID:21349352

Further genes annotated to more specific terms (168):
PKP2, KCNE2, TNNI3, KCNQ1, RPL18, NEUROG1, EEF2, RPL17, CHUK, GAA, RPL34, GDNF, RPL10A, EDN2, RPL13A, KCNJ5, ANK2, RPL37A, SCN1A, MB, GSN, VPS54, RPL7, RPL23A, TCAP,
RPL6, SCN5A, CACNA2D1, SULF2, UBA52, RPL18A, NEDD4L, KCNJ8, TNNT2, TNF, SCN11A, KCNE3, HTR1D, KCNMA1, BDKRB2, CCDC78, SLC9A1, ATP1A1, RPL23, MYBPC3, SCN2A, ADRA1A, KLHL41, RPL35A, TNNT3,
RPL39, MYLK, RPL12, TIFAB, SCN7A, RPL38, PIK3C2A, RPL4, TPCN2, SMPX, SYNM, KCNE4, RPL28, RPL27A, PTGER3, KCNE5, RPL7A, RPL24, CA3, RPL35, MYH11, RYR2, PGAM2, SCN3B, RPL31,
KCNH2, HTR7, RPLP1, HTR2B, SMTN, KCNA5, TPM1, CAV3, TNNI2, TNNI1, MYH14, RPL32, FGF12, RPL36A, RAP1GDS1, TNNC2, MYLK2, CAMK2D, ROCK2, RPL41, CACNB2, SCN8A, ARHGEF11, RCSD1, APBB2,
HSP90AA1, RPL19, TACR1, MYL2, ATP2B4, STAC3, APBB1, SCN4B, SCN2B, CHRNA1, RPL5, SCN10A, RPL36, CSRP3, RPLP2, ALDOA, EDNRB, RPL27, RPL15, RPL29, MYL9, STAC2, CASQ2, TNNC1, RPL21,
TRPA1, SCN9A, CACNA1G, NOS1, RPL13, RPLP0, RPL8, RPL10, EDNRA, SCN1B, DTNA, GJA1, STAC, SCN3A, GRK2, DLG1, RPL3L, RPL14, RPL37, HTR2A, GPD1L, KCNN2, RPL30, PVALEF, CD38,
TNNT1, RPL9, ATP1A2, CHRNB2, PIK3CA, KCNE1, JSRP1, EDN1, RYR3, RPL11, ROCK1, SULF1, KCNJ2, DCANP1, KCNJ3, EDN3, DRD2, ATP1B1

Identifier: GO:0006936
Parent terms: is a muscle system process
Child terms with annotated genes: smooth muscle contraction (39); striated muscle contraction (153); muscle filament sliding (15)
